# GOBP_VIRAL_PROCESS

Organism: Mus musculus
Source: MSigDB 2026.2.Mm, GO biological process

viral process

Members (298):
Ace2, Acp2, Adar, Adarb1, Agtr1a, Agtr1b, Aicda, Apcs, Apobec3, Apoe, Ark2n, Arl8b, Atg12, Atg16l1, Atg16l2, Atg5, Atg7, AU040320, Avp, Avpr1b, Axl, Banf1, BC051665, Bcl2, Bicd1,
Bsg, Bst2, Cav1, Cav2, Ccdc65, Ccl5, Ccl8, Ccnk, Ccnt2, Cd209a, Cd209b, Cd209c, Cd209d, Cd209e, Cd300ld, Cd300lf, Cd4, Cd55, Cd55b, Cd74, Cd81, Ch25h, Chmp1a, Chmp1b, Chmp2a,
Chmp2b, Chmp3, Chmp4c, Chmp5, Chmp6, Chmp7, Cldn1, Cldn6, Cldn9, Clec4g, Clec5a, Cnot7, Cr2, Crebbp, Csde1, Csnk2b, Csprs, Cts3, Cts8, Ctsb, Ctsj, Ctsm, Cxcr4, Dag1, Ddb1,
Ddx3x, Ddx5, Ddx56, Ddx6, Denr, Dhx9, Dicer1, Dpp4, Dynlt1b, Eif2ak2, Eif2ak4, Eif2d, Eif3a, Eif3b, Eif3d, Eif3f, Eif3g, Eif3l, Eps15, Fam111a, Fbxl2, Fkbp6, Fmr1, Furin, Gas6,
Gbp5, Gbp7, Gm11772, Gpr15, Grk2, Gtf2b, Hacd3, Havcr1, Hcfc1, Hexim1, Hmga2, Hmgb1, Hs3st5, Hsp90ab1, Hyal2, Icam1, Ifi207, Ifih1, Ifit1, Ifitm1, Ifitm2, Ifitm3, Ifitm6, Ifitm7, Ifnb1,
Ifnl3, Ift80, Ilf3, Inpp5k, Insr, Isg15, Isg20, Itgav, Itgb3, Jpt2, Jun, Kpna2, Kpna6, Lamp3, Larp1, Larp7, Lgals1, Lrp1, Lrp4, Lrrc15, Lrsam1, Ltf, Map3k1, Mavs, Mbl2,
Mcts1, Mdfic, Mid2, Mir24-1, Mir24-2, Mir378a, Mir93, Mon1b, Mvb12a, Mvb12b, Myh10, Myh9, N4bp1, Naip5, Nectin1, Nectin2, Nectin3, Nectin4, Nedd4, Notch1, Npc1, Nr5a2, Nrp1, Oas1a, Oas1c,
Oas1d, Oas1e, Oas1f, Oas1h, Oas2, Oas3, Oasl1, Oasl2, P4hb, Pcbp1, Pcbp2, Pcsk5, Pcx, Pdcd6ip, Pde12, Pfn1, Phb1, Pikfyve, Pkn2, Plscr1, Plscr1l1, Plscr2, Ppia, Ppid, Ppie,
Ppih, Ppp1r15a, Prkn, Prox1, Ptbp1, Ptx3, Pvr, Rab1a, Rab1b, Rab43, Rab7, Rad23a, Rnasek, Rnasel, Rsad2, Rsf1, Setdb1, Shfl, Siglec1, Siva1, Slamf1, Slc20a2, Slc38a8, Slc3a2, Slc7a1,
Slpi, Smarcb1, Smc5, Smc6, Smpd1, Sp100, Spcs1, Spcs3, Spint1, Srpk1, Srpk2, Ssb, Stat1, Stau1, Stom, Tarbp2, Tbc1d20, Timd2, Timd5, Timd6, Tmem250, Tmem39a, Tmem41b, Tmprss11a, Tmprss11d,
Tmprss11e, Tmprss2, Tmprss4, Tnf, Top2a, Top2b, Tpcn1, Tpcn2, Trim11, Trim13, Trim14, Trim15, Trim21, Trim25, Trim27, Trim28, Trim31, Trim32, Trim38, Trim6, Trim62, Trp53, Tsg101, Tyro3, Usf1,
Usp6nl, Uvrag, Vamp8, Vapa, Vapb, Vcp, Vldlr, Vps16, Vps18, Vps37b, Vps37c, Vps4a, Vps4b, Xpr1, Zc3h12a, Zc3hav1, Zdhhc20, Zdhhc9, Zfp36, Zfp639, Zfp809, Znfx1, Znrd2

Exact source: GO:0016032
